Cell type: Macrophage, Skeletal muscle
Species: Homo sapiens
Database: CellMarker 2.0
Cell Ontology: CL:0000235
Papers: High-Dimensional Single-Cell Cartography Reveals Novel Skeletal Muscle-Resident Cell Populations. Molecular cell 2019 (PMID 30922843)
Tissue: Skeletal muscle
Condition: normal

Marker genes (4):
- ADGRE1 (adhesion G protein-coupled receptor E1): experiment (PMID 30922843)
- CSF1R (colony stimulating factor 1 receptor): experiment (PMID 30922843)
- ITGAM (integrin subunit alpha M): experiment (PMID 30922843)
- ITGB1 (integrin subunit beta 1): experiment (PMID 30922843)
